# L-Ferritin Deficiency

Organism: Homo sapiens
Source: Rat Genome Database disease ontology annotations
Evidence codes: IAGP association of genotype and phenotype

Genes annotated directly (1):
- FTL (ferritin light chain): IAGP from OMIM; IAGP from ClinVar PMID:15173247; IAGP from ClinVar PMID:18414213; 2 more

Identifier: DOID:9004878
Synonyms: LFTD
Parent terms: is a iron metabolism disease
